Set: GENES INVOLVE IN THE MAINTENANCE OF THE X CHROMOSSOME INACTIVATION
Species: Homo sapiens
Database: Enrichr library Enrichr Users Contributed Lists 2020
Set type: gene lists contributed by users
Resource: https://maayanlab.cloud/Enrichr

Genes (9):
ASF1A, CHIC1, LDHAL6A, LDHAL6B, PSKH1, SRSF10, TRIM29, ZCCHC10, ZNF839
